Organism: Homo sapiens
Source: Gene Ontology annotations
Aspect: molecular function
Evidence codes: IDA direct assay; IMP mutant phenotype; ISS sequence or structural similarity; NAS non-traceable author statement

Genes annotated directly (3):
- ANK3 (ankyrin 3): enables, IMP (has input CNGB1) PMID:19299621; ISS
- SORL1 (sortilin related receptor 1): enables, IDA (part of retrograde transport, endosome to Golgi; part of negative regulation of amyloid-beta formation; occurs in early endosome membrane; has input APP) PMID:16174740
- TIMM8B (translocase of inner mitochondrial membrane 8 homolog B): enables, ISS

Complexes and other annotated entities (2):
- TIM9-TIM10-TIM10B mitochondrial intermembrane space protein transporter complex: enables, NAS PMID:14726512
- TIM9-TIM10 mitochondrial intermembrane space protein transporter complex: enables, IDA PMID:16387659

Further genes annotated to more specific terms (26):
ABCA1, TOMM22, AZGP1, TOMM7, SEC61A1, TIMM22, TOMM40, SEC62, SEC61G, TOMM70, PEX2, PEX12, TMED10, TIMM23B, TOMM20, MCL1, TOMM40L, TIMM23, BLOC1S3, TIMM17B, AP4M1, PEX14, PEX10, SEC61A2, PEX13,
TIMM17A

GO term: protein transporter activity
Directly binding to a specific protein and delivering it to a specific cellular location.
Identifier: GO:0140318
Parent terms: is a transporter activity
Child terms with annotated genes: transmembrane protein transporter activity (26)
